Gene list: Proteins Involved in Psoriasis
Species: Homo sapiens
Database: Enrichr library Elsevier Pathway Collection
Set type: genes taking part in a curated pathway
Resource: http://www.transgene.ru/disease-pathways/

Genes (59):
- CCL28 (C-C motif chemokine ligand 28)
- S100A7 (S100 calcium binding protein A7)
- IL18 (interleukin 18)
- CSF2 (colony stimulating factor 2)
- MAPK14 (mitogen-activated protein kinase 14)
- TNFSF12 (TNF superfamily member 12)
- IL4 (interleukin 4)
- CCL5 (C-C motif chemokine ligand 5)
- TYMP (thymidine phosphorylase)
- CXCL11 (C-X-C motif chemokine ligand 11)
- IL27 (interleukin 27)
- IL1B (interleukin 1 beta)
- MMP9 (matrix metallopeptidase 9)
- IL17F (interleukin 17F)
- HBEGF (heparin binding EGF like growth factor)
- SELE (selectin E)
- KRT17 (keratin 17)
- VDR (vitamin D receptor)
- PTGS2 (prostaglandin-endoperoxide synthase 2)
- IL10 (interleukin 10)
- TGFB1 (transforming growth factor beta 1)
- IL17A (interleukin 17A)
- JUN (Jun proto-oncogene, AP-1 transcription factor subunit)
- MAP3K7 (mitogen-activated protein kinase kinase kinase 7)
- CCHCR1 (coiled-coil alpha-helical rod protein 1)
- CAMP (cathelicidin antimicrobial peptide)
- TNFSF11 (TNF superfamily member 11)
- MAPK1 (mitogen-activated protein kinase 1)
- S100A4 (S100 calcium binding protein A4)
- KLK7 (kallikrein related peptidase 7)
- STAT3 (signal transducer and activator of transcription 3)
- IL6 (interleukin 6)
- CSF3 (colony stimulating factor 3)
- TGFA (transforming growth factor alpha)
- IL21 (interleukin 21)
- CXCL10 (C-X-C motif chemokine ligand 10)
- PRL (prolactin)
- IL23R (interleukin 23 receptor)
- CXCL16 (C-X-C motif chemokine ligand 16)
- IL22 (interleukin 22)
- EGFR (epidermal growth factor receptor)
- ICAM1 (intercellular adhesion molecule 1)
- TNF (tumor necrosis factor)
- SELP (selectin P)
- CXCL9 (C-X-C motif chemokine ligand 9)
- CCL20 (C-C motif chemokine ligand 20)
- MAPK3 (mitogen-activated protein kinase 3)
- CXCL8 (C-X-C motif chemokine ligand 8)
- IL12B (interleukin 12B)
- HLA-A (major histocompatibility complex, class I, A)
- MAPKAPK2 (MAPK activated protein kinase 2)
- VEGFA (vascular endothelial growth factor A)
- HLA-C (major histocompatibility complex, class I, C)
- CCR6 (C-C motif chemokine receptor 6)
- JUNB (JunB proto-oncogene, AP-1 transcription factor subunit)
- IFNG (interferon gamma)
- IL20 (interleukin 20)
- EGF (epidermal growth factor)
- CCL27 (C-C motif chemokine ligand 27)
